Relations of Homo sapiens MED1 in curated interaction databases, through Pathway Commons

MED1 interacts with ABCC9 (HPRD) [PMID 12189208]; ACAD11 (BioGRID) [PMID 24981860]; ACAD8 (HPRD) [PMID 10235267]; ACTA1 (HPRD) [PMID 11780067]; ACTC1 (BioGRID) [PMID 30890647]; ACTL6A (HPRD) [PMID 11780067]; ADARB1 (BioGRID) [PMID 32433965]; AFG1L (BIND) [PMID 15989967]; AHR (BioGRID) [PMID 17392787]; AKAP12 (BIND) [PMID 15989967]; AKAP9 (BioGRID) [PMID 30217970]; AKT1S1 (BIND) [PMID 16137620]; ALDH8A1 (BIND) [PMID 15989967]; APOA1 (BIND) [PMID 15989967]; APOA2 (BioGRID) [PMID 24981860]; AR (IntAct/BioGRID/HPRD) [PMID 12218053, 33640491]; ARC (HPRD) [PMID 11780067]; ATG16L1 (BioGRID) [PMID 30196744]; ATM (BIND/BioGRID) [PMID 15989967, 17478428]; ATP5PO (BIND) [PMID 15989967]; BAG3 (BioGRID) [PMID 23824909]; BAGE3 (BIND) [PMID 15989967]; BAX (BIND) [PMID 16137620]; BBC3 (BIND) [PMID 16137620]; BIRC2 (BIND) [PMID 15989967].
MED1 interacts with BIRC3 (BIND) [PMID 15989967]; BIRC5 (IntAct/BioGRID) [PMID 28514442]; BLVRB (BIND) [PMID 16137620]; BRCA1 (BIND/HPRD) [PMID 15208681]; BRD2 (BIND/BioGRID/HPRD) [PMID 12145330, 15989967, 30554943]; BRD3 (BioGRID) [PMID 30554943]; BRD4 (IntAct/DIP/BioGRID) [PMID 19766566, 20098423, 30554943, 31239290, 32416067, 33567268 and 1 more]; BRWD1 (BIND) [PMID 15989967]; CAGE1 (BIND) [PMID 15989967]; CASK (BioGRID) [PMID 30217970]; CBX3 (BioGRID) [PMID 34079125]; CCN2 (BIND) [PMID 15989967]; CCNC (IntAct/DIP/BioGRID/HPRD) [PMID 10024883, 15175163, 17132730, 18391015, 20098423, 20133760 and 4 more]; CCND1 (BIND) [PMID 15989967]; CCNT1 (BioGRID/HPRD) [PMID 16109376, 35831314]; CCT7 (HPRD) [PMID 16109376]; CD209 (BIND) [PMID 16137620]; CD82 (BIND) [PMID 15989967]; CDC42EP5 (BIND) [PMID 16137620]; CDK11B (HPRD) [PMID 15175163]; CDK19 (IntAct/BioGRID) [PMID 15175163, 20133760, 22939629, 23602568, 24981860, 26186194 and 3 more]; CDK7 (BioGRID) [PMID 35831314]; CDK8 (IntAct/DIP/BioGRID/HPRD) [PMID 10024883, 10198638, 10882111, 11867769, 12145330, 14983011 and 14 more]; CDK9 (DIP/BioGRID/HPRD) [PMID 16109376, 20098423, 20133760]; CDKN1A (BIND) [PMID 15989967].
MED1 interacts with CFAP298 (BIND) [PMID 15989967]; CGAS (BIND) [PMID 15989967]; CHEK1 (BioGRID) [PMID 28430840]; CHEK2 (BioGRID) [PMID 28430840]; CIT (BioGRID) [PMID 31586073]; CITED2 (BIND) [PMID 15989967]; CNOT3 (BIND) [PMID 16137620]; CNR1 (BIND) [PMID 15989967]; CREBBP (DIP/HPRD) [PMID 12189208, 16799563]; CRYZL1 (BIND) [PMID 15989967]; CSTF3 (BIND) [PMID 15989967]; CTBP1 (BioGRID) [PMID 36688959]; CTDP1 (BioGRID) [PMID 16239144]; CTSD (BIND) [PMID 15989967]; CYTH2 (BIND) [PMID 16137620]; DCAF6 (BioGRID) [PMID 36688959]; DDB2 (BIND) [PMID 15989967]; DLG2 (BIND) [PMID 15989967]; DNAJC28 (BIND) [PMID 15989967]; DPP9 (BIND) [PMID 16137620]; DSCAM (BIND) [PMID 15989967]; EEF1A1 (BIND) [PMID 15989967]; EHD1 (BIND) [PMID 15989967]; ELAVL1 (BioGRID) [PMID 19322201]; EMC2 (IntAct/BioGRID) [PMID 26496610].
MED1 interacts with EP300 (BioGRID/HPRD) [PMID 12189208, 35831314]; EPAS1 (BioGRID) [PMID 23275444]; ERCC1 (BIND) [PMID 16137620]; ERCC2 (BIND) [PMID 16137620]; ESR1 (BIND/IntAct/BioGRID/HPRD) [PMID 9653119, 10760302, 10770935, 11867769, 12738788, 15886699 and 2 more]; ESR2 (IntAct/BioGRID/HPRD) [PMID 10770935, 11500849, 11867769, 21182203]; EVA1C (BIND) [PMID 15989967]; EZH2 (BioGRID) [PMID 17502350]; EZR (BIND) [PMID 15989967]; FBXL19 (BioGRID) [PMID 33961781]; FBXW7 (BioGRID) [PMID 23322298, 25720964]; FGF4 (BIND) [PMID 15989967]; FLI1 (BIND) [PMID 15989967]; FLRT1 (BIND) [PMID 15989967]; FOSB (BIND) [PMID 16137620]; FOSL1 (BIND) [PMID 15989967]; FOXO3 (BIND) [PMID 15989967]; FOXO4 (BIND) [PMID 16054032]; FOXP4 (BIND) [PMID 15989967]; FUT3 (BIND) [PMID 16137620]; GABPA (BioGRID) [PMID 16574658]; GAL (BIND) [PMID 15989967]; GART (BIND) [PMID 15989967]; GATA1 (IntAct/DIP/BioGRID/HPRD) [PMID 11724781, 17132730]; GATA2 (BioGRID) [PMID 16396960].
MED1 interacts with GATA3 (HPRD) [PMID 11724781]; GATA4 (HPRD) [PMID 11724781]; GATA6 (HPRD) [PMID 11724781]; GDF15 (BIND) [PMID 16137620]; GET1 (BIND/HPRD) [PMID 12189208, 15989967]; GIPC1 (BIND) [PMID 16137620]; GJA1 (BIND) [PMID 15989967]; GJB5 (IntAct/BioGRID) [PMID 21988832]; GPI (BIND) [PMID 16137620]; GPN1 (BioGRID) [PMID 24981860]; GSTP1 (BIND) [PMID 15989967]; GTF2A1 (HPRD) [PMID 11780067]; GTF2B (BioGRID/HPRD) [PMID 11780067, 18391015]; GTF2E1 (HPRD) [PMID 11780067]; GTF2E2 (HPRD) [PMID 11780067]; GTF2F1 (HPRD) [PMID 11780067]; GTF2F2 (BioGRID) [PMID 18391015]; GTF2H1 (BIND) [PMID 15989967]; GTF2H4 (HPRD) [PMID 11780067]; H2AC6 (BIND) [PMID 15989967]; H2BC11 (BIND) [PMID 15989967]; H2BC13 (BIND) [PMID 15989967]; H2BC3 (BioGRID) [PMID 27248496]; H3-3A (BioGRID) [PMID 36089195]; H3-3B (BioGRID) [PMID 36089195].
MED1 interacts with H3C1 (BioGRID) [PMID 36089195]; H3C10 (BioGRID) [PMID 36089195]; H3C11 (BioGRID) [PMID 36089195]; H3C12 (BioGRID) [PMID 36089195]; H3C2 (BioGRID) [PMID 36089195]; H3C3 (BioGRID) [PMID 36089195]; H3C4 (BioGRID) [PMID 36089195]; H3C6 (BioGRID) [PMID 36089195]; H3C7 (BioGRID) [PMID 36089195]; H3C8 (BioGRID) [PMID 36089195]; H4C1 (BioGRID) [PMID 27248496, 30804502]; H4C11 (BioGRID) [PMID 27248496, 30804502]; H4C12 (BioGRID) [PMID 27248496, 30804502]; H4C13 (BioGRID) [PMID 27248496, 30804502]; H4C14 (BioGRID) [PMID 27248496, 30804502]; H4C15 (BioGRID) [PMID 27248496, 30804502]; H4C16 (BioGRID) [PMID 27248496, 30804502]; H4C2 (BioGRID) [PMID 27248496, 30804502]; H4C3 (BioGRID) [PMID 27248496, 30804502]; H4C4 (BioGRID) [PMID 27248496, 30804502]; H4C5 (BioGRID) [PMID 27248496, 30804502]; H4C6 (BioGRID) [PMID 27248496, 30804502]; H4C8 (BioGRID) [PMID 27248496, 30804502]; H4C9 (BioGRID) [PMID 27248496, 30804502]; HBB (BIND) [PMID 15989967].
MED1 interacts with HBE1 (BIND) [PMID 15989967]; HERC2 (BioGRID) [PMID 29511261]; HERC5 (BioGRID) [PMID 34147029]; HEXIM1 (BioGRID) [PMID 29845934]; HLA-A (BIND) [PMID 15989967]; HMGN1 (BIND) [PMID 15989967]; HNF4A (BioGRID/HPRD) [PMID 12089346, 12101254]; HNRNPC (BioGRID) [PMID 26344197]; HNRNPH1 (BioGRID) [PMID 26760575]; ICAM1 (BIND) [PMID 16137620]; IER2 (BIND) [PMID 16137620]; IFNAR1 (BIND) [PMID 15989967]; IFNGR2 (BIND) [PMID 15989967]; IGF2 (BIND) [PMID 15989967]; IGF2-AS (BIND) [PMID 15989967]; IL10RB (BIND) [PMID 15989967]; IL11 (BIND) [PMID 16137620]; INSR (BIND) [PMID 16137620]; ITPR3 (BIND) [PMID 15989967]; ITSN1 (BIND) [PMID 15989967]; JUNB (BIND) [PMID 16137620]; JUND (BIND) [PMID 16137620]; KAT2A (IntAct/BioGRID) [PMID 17967894, 18418385, 20508642]; KCNJ14 (BIND) [PMID 16137620]; KCNJ15 (BIND) [PMID 15989967].
MED1 interacts with KIF1A (BioGRID) [PMID 15604093]; KLK3 (BIND) [PMID 16137620]; KRT10 (BioGRID) [PMID 7776974]; KRTAP6-3 (BIND) [PMID 15989967]; LAMA4 (BIND) [PMID 15989967]; LCA5L (BIND) [PMID 15989967]; LENG1 (BIND) [PMID 16137620]; LENG8 (BIND) [PMID 16137620]; LENG9 (BIND) [PMID 16137620]; LIG1 (BIND) [PMID 16137620]; LINC00479 (BIND) [PMID 15989967]; LMNB2 (BIND) [PMID 16137620]; LMO1 (BIND) [PMID 15989967]; LRRC31 (BioGRID) [PMID 33005030]; LRRC59 (IntAct/BioGRID) [PMID 30021884]; MAP3K7 (BIND) [PMID 15989967]; MAPK3 (BioGRID) [PMID 18391015]; MDFI (BIND) [PMID 15989967]; MDM2 (IntAct/BioGRID/HPRD) [PMID 15848166]; ME1 (BIND) [PMID 15989967]; MED10 (IntAct/BioGRID) [PMID 10882111, 14576168, 14638676, 15175163, 15989967, 24882805 and 4 more]; MED11 (IntAct/BioGRID/HPRD) [PMID 15175163, 15989967, 22939629, 24882805, 24981860, 28514442 and 2 more]; MED12 (IntAct/DIP/BioGRID/HPRD) [PMID 10235267, 15175163, 15989967, 16109376, 18418385, 20098423 and 9 more]; MED12L (IntAct/BioGRID) [PMID 24981860, 28514442, 33961781]; MED13 (IntAct/DIP/BioGRID/HPRD) [PMID 10235267, 15175163, 15989967, 18418385, 20098423, 20133760 and 7 more].
MED1 interacts with MED13L (IntAct/BioGRID) [PMID 15175163, 23322298, 24981860, 28514442, 33961781]; MED14 (IntAct/DIP/BioGRID/HPRD) [PMID 9989412, 10024883, 10235267, 15175163, 15989967, 16109376 and 11 more]; MED15 (IntAct/DIP/BioGRID/HPRD) [PMID 10235267, 14657022, 15175163, 15989967, 16799563, 18418385 and 7 more]; MED16 (IntAct/DIP/BioGRID/HPRD) [PMID 15175163, 15989967, 17132730, 17967894, 18418385, 20098423 and 7 more]; MED17 (IntAct/DIP/BioGRID/HPRD) [PMID 15175163, 15989967, 16109376, 17132730, 17967894, 18391015 and 9 more]; MED18 (IntAct/BioGRID/HPRD) [PMID 15175163, 15989967, 20133760, 22939629, 24882805, 24981860 and 4 more]; MED19 (IntAct/DIP/BioGRID/HPRD) [PMID 14576168, 14638676, 15175163, 15989967, 17132730, 20133760 and 8 more]; MED20 (IntAct/DIP/BioGRID/HPRD) [PMID 15175163, 15989967, 17132730, 20133760, 24882805, 24981860 and 5 more]; MED21 (IntAct/DIP/BioGRID/HPRD) [PMID 10024883, 11780067, 15175163, 15989967, 17132730, 22939629 and 5 more]; MED22 (IntAct/BioGRID/HPRD) [PMID 15175163, 15989967, 20098423, 20133760, 24882805, 24981860 and 2 more]; MED23 (IntAct/DIP/BioGRID/HPRD) [PMID 10235267, 15175163, 15989967, 18418385, 20098423, 20133760 and 4 more]; MED24 (IntAct/DIP/BioGRID/HPRD) [PMID 9653119, 10024883, 12189208, 15175163, 15989967, 16109376 and 10 more]; MED25 (IntAct/DIP/BioGRID/HPRD) [PMID 10235267, 14657022, 14983011, 15175163, 15989967, 17641689 and 6 more]; MED26 (IntAct/DIP/BioGRID/HPRD) [PMID 15175163, 20098423, 21729782, 24882805, 24981860, 28514442 and 1 more]; MED27 (IntAct/BioGRID) [PMID 15175163, 15989967, 20133760, 22939629, 24882805, 24981860 and 4 more]; MED28 (IntAct/BioGRID/HPRD) [PMID 15175163, 15989967, 20133760, 24882805, 24981860, 28514442 and 2 more]; MED29 (IntAct/BioGRID/HPRD) [PMID 14638676, 15175163, 15989967, 20133760, 22939629, 24882805 and 5 more]; MED30 (IntAct/BioGRID/HPRD) [PMID 15175163, 15989967, 18691967, 20133760, 24882805, 24981860 and 2 more]; MED31 (IntAct/BioGRID/HPRD) [PMID 15175163, 15989967, 24882805, 24981860, 28514442, 33961781 and 1 more]; MED4 (IntAct/BioGRID/HPRD) [PMID 15175163, 15989967, 20133760, 22939629, 24882805, 24981860 and 5 more]; MED6 (IntAct/DIP/BioGRID/HPRD) [PMID 10024883, 10235267, 14983011, 15175163, 15989967, 16799563 and 9 more]; MED7 (IntAct/BioGRID/HPRD) [PMID 15175163, 15989967, 18391015, 24882805, 24981860, 26186194 and 2 more]; MED8 (IntAct/BioGRID/HPRD) [PMID 10235267, 12584197, 15175163, 15989967, 20133760, 22939629 and 6 more]; MED9 (IntAct/BioGRID/HPRD) [PMID 14638676, 15175163, 20098423, 24882805, 24981860, 27684187 and 3 more]; MEN1 (BIND) [PMID 15989967].
MED1 interacts with MICU1 (HPRD) [PMID 10235267]; MIS18A (BIND) [PMID 15989967]; MMP1 (BIND) [PMID 15989967]; MRPL23 (BIND) [PMID 15989967]; MTO1 (BIND) [PMID 15989967]; MYADM (BIND) [PMID 16137620]; MYC (BioGRID) [PMID 17967894]; MYZAP (BioGRID) [PMID 24981860]; NAA40 (BioGRID) [PMID 33916271]; NCAM1 (BIND) [PMID 15989967]; NCAM2 (BIND) [PMID 15989967]; NCOA1 (HPRD) [PMID 12189208]; NCOA6 (BioGRID/HPRD) [PMID 12189208, 21292004]; NDUFA3 (BIND) [PMID 16137620]; NPM1 (BioGRID) [PMID 10760302, 17641689, 21478865]; NR1H2 (BIND/IntAct/BioGRID/HPRD) [PMID 15604093, 26120082]; NR1H3 (IntAct) [PMID 26120082]; NR1I3 (BIND/IntAct/BioGRID/HPRD) [PMID 15572376, 26186194, 28514442, 33961781]; NR2F6 (BIND) [PMID 16137620]; NR3C1 (BioGRID) [PMID 10508170, 11266503, 28611094, 31182584]; NR4A1 (HPRD) [PMID 12082103]; NRIP1 (BIND) [PMID 15989967]; NTRK1 (BioGRID) [PMID 25921289]; NUDCD1 (IntAct) [PMID 29021621]; NUP50 (BioGRID) [PMID 34079125].
MED1 interacts with NUP98 (BIND) [PMID 15989967]; OAZ1 (BIND) [PMID 16137620]; OSTM1 (BIND) [PMID 15989967]; PARP1 (BioGRID) [PMID 16204234]; PAXBP1 (BIND) [PMID 15989967]; PC (BIND) [PMID 15989967]; PDE10A (BIND) [PMID 15989967]; PIN1 (BIND/BioGRID) [PMID 16055720, 16137620]; PLEKHB1 (BIND) [PMID 15989967]; PLK1 (IntAct/BioGRID) [PMID 27173435]; PML (BioGRID) [PMID 10760302, 17641689, 21478865, 34795231]; PNKP (BIND) [PMID 16137620]; POLL (IntAct/BioGRID) [PMID 26186194, 28514442, 33961781]; POLR2A (IntAct/BioGRID/HPRD) [PMID 12145330, 15989967, 24981860, 28514442]; POLR2B (BioGRID) [PMID 24981860]; POLR2C (BioGRID) [PMID 24981860]; POLR2D (IntAct/BioGRID) [PMID 24981860, 28514442]; POLR2E (IntAct/BioGRID) [PMID 20133760, 24981860]; POLR2F (IntAct/BioGRID) [PMID 15989967, 24981860, 26496610]; POLR2G (IntAct/BioGRID) [PMID 24981860, 26496610]; POLR2H (BioGRID) [PMID 24981860]; POLR2I (BioGRID) [PMID 24981860]; POLR2J (BioGRID) [PMID 24981860, 33961781]; POLR2L (BioGRID) [PMID 24981860]; POLR2M (IntAct/BioGRID) [PMID 24981860].
MED1 interacts with POU1F1 (BioGRID) [PMID 16396960]; PPARA (IntAct/HPRD) [PMID 9653119, 12189208]; PPARG (BIND/IntAct/BioGRID/HPRD) [PMID 9325263, 10037764, 10935544, 11027271, 11500849, 11877444 and 13 more]; PPARGC1A (BioGRID/HPRD) [PMID 12189208, 14636573]; PPP4R3A (IntAct/BioGRID) [PMID 26496610]; PRCP (BIND) [PMID 15989967]; PRICKLE4 (BIND) [PMID 15989967]; PRKN (BioGRID) [PMID 35509820]; PSMC4 (BIND) [PMID 16137620]; PSMG1 (BIND) [PMID 15989967]; PYGM (BIND) [PMID 15989967]; QKI (BioGRID) [PMID 20133760]; QPCTL (BIND) [PMID 16137620]; RAF1 (IntAct/BioGRID) [PMID 36244648, 37045861]; RALY (BioGRID) [PMID 22939629]; RARA (IntAct/DIP/BioGRID/HPRD) [PMID 9653119, 10760302, 17641689, 21478865, 25303530]; RASGRP2 (BIND) [PMID 15989967]; RBL1 (BIND) [PMID 15989967]; RBM5 (BioGRID) [PMID 30217970]; RELA (BIND) [PMID 15989967]; RIOK1 (BIND) [PMID 15989967]; RNGTT (BIND) [PMID 15989967]; RORA (HPRD) [PMID 10478845]; RPA2 (BioGRID) [PMID 30217970]; RPAP2 (IntAct/BioGRID) [PMID 24981860, 28514442, 33961781].
MED1 interacts with RPL39 (BIND) [PMID 15989967]; RPRD2 (BioGRID) [PMID 24981860]; RPS9 (BIND) [PMID 16137620]; RRM1 (BIND) [PMID 15989967]; RUNX1 (BioGRID) [PMID 28533407]; RXRA (IntAct/DIP/BioGRID/HPRD) [PMID 9653119, 10935544, 11027271, 11438648, 15863722, 21478865]; SARS2 (BIND) [PMID 16137620]; SCAF4 (BioGRID) [PMID 24981860]; SEC63 (BIND) [PMID 15989967]; SETD7 (BioGRID) [PMID 22939629]; SF1 (BIND) [PMID 15989967]; SGK1 (BIND) [PMID 15989967]; SIGLEC12 (BIND) [PMID 16137620]; SIRT6 (BioGRID) [PMID 34244565]; SLC1A2 (BIND) [PMID 15989967]; SLC37A1 (BIND) [PMID 15989967]; SLC3A2 (BIND) [PMID 15989967]; SLC6A5 (BIND) [PMID 15989967]; SMARCA4 (HPRD) [PMID 11780067]; SMARCB1 (HPRD) [PMID 11780067]; SMARCC1 (HPRD) [PMID 11780067]; SMARCC2 (HPRD) [PMID 11780067]; SMARCD1 (HPRD) [PMID 11780067]; SMARCE1 (HPRD) [PMID 11780067]; SNRPA (BIND) [PMID 16137620].
MED1 interacts with SNRPD2 (BIND) [PMID 16137620]; SNX3 (BIND) [PMID 15989967]; SOD1 (BIND) [PMID 15989967]; SOX2 (BioGRID) [PMID 28794006]; SPAG5 (IntAct/BioGRID) [PMID 27173435]; SPI1 (BIND) [PMID 15989967]; SPTBN4 (BIND) [PMID 16137620]; SREBF1 (IntAct/DIP/BioGRID) [PMID 10235267, 16799563]; SREBF2 (IntAct/DIP) [PMID 16799563]; STAU1 (BioGRID) [PMID 36232890]; STN1 (BioGRID) [PMID 20133760]; SUPT16H (BioGRID) [PMID 35831314]; SUPT3H (BioGRID) [PMID 17967894]; SUPT7L (BioGRID) [PMID 17967894]; SYNJ1 (BIND) [PMID 15989967]; SYT8 (BIND) [PMID 15989967]; TACC2 (HPRD) [PMID 15175163]; TADA2A (IntAct/BioGRID) [PMID 20508642]; TAF1 (HPRD) [PMID 11780067]; TBC1D17 (BIND) [PMID 16137620]; TBP (BioGRID) [PMID 18391015]; TBX5 (BioGRID) [PMID 35182466]; TBXA2R (BIND) [PMID 16137620]; TCL1B (IntAct/BioGRID) [PMID 26186194, 28514442, 33961781]; TCN1 (BIND) [PMID 15989967].
MED1 interacts with TERF2IP (BioGRID) [PMID 34079125]; TET2 (BioGRID) [PMID 30404004]; TFEB (BIND) [PMID 15989967]; TFF1 (BIND) [PMID 15989967]; TFIP11 (BioGRID) [PMID 34133714]; TFPT (BIND) [PMID 16137620]; TGFB1 (BIND) [PMID 16137620]; TGS1 (BioGRID/HPRD) [PMID 11912212, 12189208]; THRA (IntAct/BioGRID/HPRD) [PMID 8710870, 9653119, 10037764, 10733574, 11117530, 16799563 and 2 more]; THRAP3 (IntAct/BioGRID) [PMID 9653119, 35831314]; THRB (HPRD) [PMID 9325263]; TIPARP (BioGRID) [PMID 35439318]; TMEM41B (BIND) [PMID 15989967]; TMEM50B (BIND) [PMID 15989967]; TNF (BIND) [PMID 15989967]; TNFAIP3 (BIND) [PMID 15989967]; TNRC6A (BioGRID) [PMID 28813667]; TP53 (IntAct/DIP/BioGRID/HPRD) [PMID 9444950, 11118038, 15848166]; TP53BP1 (IntAct/BioGRID) [PMID 29656893]; TRERF1 (BIND) [PMID 15989967]; TRIM5 (BIND) [PMID 15989967]; TRIM6 (BIND) [PMID 15989967]; TRIM67 (BioGRID) [PMID 36215168]; TRIP4 (BioGRID) [PMID 20133760]; TRRAP (IntAct/BioGRID) [PMID 18418385].
MED1 interacts with TSEN34 (BIND) [PMID 16137620]; TSPAN32 (BIND) [PMID 15989967]; TTYH1 (BIND) [PMID 16137620]; TUBB (HPRD) [PMID 11780067]; ULBP3 (BIND) [PMID 15989967]; URB1 (BIND) [PMID 15989967]; URB1-AS1 (BIND) [PMID 15989967]; UVRAG (BIND) [PMID 15989967]; VDR (IntAct/DIP/BioGRID/HPRD) [PMID 9653119, 10198638, 10235266, 10733574, 10753860, 12403843 and 5 more]; VIRMA (BioGRID) [PMID 29507755]; WEE1 (BIND) [PMID 15989967]; WRNIP1 (BIND) [PMID 15989967]; XAB2 (BIND) [PMID 16137620]; XRCC6 (BioGRID) [PMID 30585729]; YWHAH (HPRD) [PMID 11266503]; YWHAQ (BioGRID) [PMID 11266503]; ZC3H13 (BioGRID) [PMID 20133760]; ZNF281 (BioGRID) [PMID 22939629]; ZNF302 (BIND) [PMID 16137620]; ZNF326 (BioGRID) [PMID 22939629]; ZNF610 (BIND) [PMID 16137620]; ZNF613 (BIND) [PMID 16137620]; ZNF880 (BIND) [PMID 16137620]; ZPR1 (BIND) [PMID 15989967]; ZRANB1 (BioGRID) [PMID 35944360].
MED1 is in a complex with ACAD8 (CORUM) [PMID 10235267]; BRD4 (CORUM) [PMID 16109376, 16109377]; CCNC (CORUM) [PMID 10024883, 10198638, 10882111, 11834832, 11867769, 15175163 and 1 more]; CCNT1 (CORUM) [PMID 15546612, 16109376, 16109377]; CDK19 (CORUM) [PMID 15175163]; CDK7 (CORUM) [PMID 15546612]; CDK8 (CORUM) [PMID 10024883, 10198638, 10882111, 11834832, 11867769, 14657022 and 3 more]; CDK9 (CORUM) [PMID 15546612, 16109376, 16109377]; EP300 (CORUM) [PMID 11867769, 15546612]; ESR1 (CORUM) [PMID 11867769, 11931763]; ESR2 (CORUM) [PMID 11867769]; INPP5K (CORUM) [PMID 15546612]; KAT2A (CORUM) [PMID 11931763]; MAML1 (CORUM) [PMID 15546612]; MED10 (IntAct/CORUM) [PMID 10198638, 10882111, 11867769, 14576168, 14681455, 15175163 and 1 more]; MED11 (IntAct/CORUM) [PMID 14576168, 14638676, 14681455, 15175163, 35725906]; MED12 (CORUM) [PMID 8710870, 9637681, 10198638, 10235266, 10235267, 10882111 and 6 more]; MED13 (CORUM) [PMID 9637681, 10198638, 10235266, 10235267, 10882111, 11834832 and 5 more]; MED13L (CORUM) [PMID 14576168, 15175163]; MED14 (IntAct/CORUM) [PMID 8710870, 9637681, 9989412, 10024883, 10198638, 10235266 and 12 more]; MED15 (IntAct/CORUM) [PMID 10235267, 11834832, 14576168, 14657022, 14681455, 15175163 and 1 more]; MED16 (IntAct/CORUM) [PMID 8710870, 9637681, 10198638, 10235266, 10882111, 11867769 and 6 more]; MED17 (IntAct/CORUM) [PMID 8710870, 9637681, 9989412, 10198638, 10235266, 10235267 and 12 more]; MED18 (IntAct/CORUM) [PMID 14576168, 14638676, 14681455, 15175163, 35725906]; MED19 (IntAct/CORUM) [PMID 14576168, 14638676, 14681455, 15175163, 35725906].
MED1 is in a complex with MED20 (IntAct/CORUM) [PMID 10882111, 11867769, 14576168, 14681455, 15175163, 35725906]; MED21 (IntAct/CORUM) [PMID 10024883, 10198638, 10882111, 11834832, 11867769, 14576168 and 3 more]; MED22 (IntAct/CORUM) [PMID 14576168, 14638676, 14681455, 15175163, 35725906]; MED23 (IntAct/CORUM) [PMID 9637681, 9989412, 10235266, 10235267, 10377381, 11834832 and 7 more]; MED24 (IntAct/CORUM) [PMID 8710870, 9637681, 9989412, 10024883, 10198638, 10235266 and 11 more]; MED25 (IntAct/CORUM) [PMID 10235267, 11834832, 14576168, 14638676, 14657022, 14681455 and 2 more]; MED26 (IntAct/CORUM) [PMID 9637681, 9989412, 10235266, 10235267, 10377381, 11834832 and 5 more]; MED27 (IntAct/CORUM) [PMID 9989412, 10198638, 10377381, 10882111, 14576168, 14681455 and 2 more]; MED28 (IntAct/CORUM) [PMID 14681455, 15175163, 35725906]; MED29 (IntAct/CORUM) [PMID 14576168, 14638676, 14681455, 15175163, 35725906]; MED30 (IntAct/CORUM) [PMID 14576168, 14681455, 15175163, 35725906]; MED31 (IntAct/CORUM) [PMID 10024883, 10198638, 10882111, 14576168, 14681455, 15175163 and 1 more]; MED4 (IntAct/CORUM) [PMID 9637681, 10198638, 10235266, 10235267, 14576168, 14638676 and 3 more]; MED6 (IntAct/CORUM) [PMID 9637681, 10024883, 10198638, 10235266, 10235267, 10882111 and 8 more]; MED7 (IntAct/CORUM) [PMID 9637681, 9989412, 10235266, 10235267, 10377381, 10882111 and 8 more]; MED8 (IntAct/CORUM) [PMID 10235267, 14576168, 14638676, 14681455, 15175163, 35725906]; MED9 (IntAct/CORUM) [PMID 14681455, 15175163, 35725906]; NCOA1 (CORUM) [PMID 11867769]; NOTCH1 (CORUM) [PMID 15546612]; OPA1 (CORUM) [PMID 14576168]; POLR2A (CORUM) [PMID 15546612]; RBPJ (CORUM) [PMID 15546612]; RXRB (CORUM) [PMID 9637681, 10235266]; SUPT16H (CORUM) [PMID 15546612]; SUPT6H (CORUM) [PMID 15546612].
MED1 is in a complex with THRA (CORUM) [PMID 8710870, 10198638]; THRAP3 (CORUM) [PMID 8710870, 10198638, 10882111]; TRRAP (CORUM) [PMID 11931763]; VDR (CORUM) [PMID 9637681, 10235266].